Organism: Xenopus tropicalis
Source: Alliance of Genome Resources disease annotations
Evidence codes: IEA electronic annotation

Associated genes (1):
- smad2 (SMAD family member 2): implicated via orthology, IEA based on SMAD2 (Hsa)

Disease: endosalpingiosis
A female reproductive system disease characterized by the growth of fallopian tube-like epithelium outside the fallopian tube.
Identifier: DOID:11427
Parent terms: is a endometriosis
